# SUPHD1

Organism: Homo sapiens
Source: Harmonizome dataset CCLE Cell Line Gene Expression Profiles
Set type: cell line
Association: gene-cell line associations by differential expression of gene across cell lines
Measurement: gene expression by microarray

cell line derived from haematopoietic_and_lymphoid_tissue (Cancer Cell Line Encyclopedia)

High expression (800):
SIGLECL1, POU1F1, EQTN, ANO3, DNAJC5B, DTHD1, TRAV26-2, CHRNA6, ILDR1, IGF1, AHCYL1, LAMA2, CEP72, HHAT, PCNX1, SNAP47, TRAV30, PPP1R12B, LOC100505474, IL3RA, GPR55, RAB29, LOC100499194, ENTREP1, FAM161B,
MYO3B, RBBP9, ZFYVE1, DRC9, APOL1, LOC643355, RBM34, EIF2AK1, MINAR1, DNAJB5, ZNF654, PTPRO, LOC100128361, ZNF671, NFXL1, ATP2B4, LRSAM1, GLDC, HOPX, CD274, DAPP1, ZBTB5, FARS2, PIAS2, GPR132,
WDR48, TRDV3, NCALD, EAPP, TNFRSF11A, KCNC4, ZNF691, ARMH4, CACNA1C, KLHDC7B, THEMIS, PRG4, RIC1, DNAI2, RGS9, RLN1, IL13, IL21R, HGF, COL6A5, TRAV34, AOAH, IL4I1, SEC16B, SMAD5-AS1,
SAMD3, FBXL17, ADPRH, LOC648691, LY75, CES4A, SMARCAL1, DNAI7, MIR497HG, NT5C3B, SLC41A1, PTPRR, KRT75, LOC100127974, RNF213, ARL8A, TDRKH, ARPP19, ELK4, JMY, FBXO38, TTC32, NFKBIA, RALGAPA2, CHIT1,
MGST3, KIF5A, PLAA, SMU1, KLHL12, LTBP4, PDE4B, SHKBP1, RNF38, ZYG11A, REXO6P, EPHA10, IFT54, KLHL32, CH25H, LORICRIN, PDCD1LG2, CYP46A1, CA10, HLA-DQA1, MAP3K20-AS1, SIM1, C20orf141, MAT2B, ATF5,
TRANK1, ENO3, KDM4C, PPM1K, TMEM143, RALB, TMEM42, ADAR, DBP, C19orf81, PRTG, ST8SIA4, AEBP2, CA9, PLPP6, ARID5A, KDM3A, INTS3, PNRC1, ANG, SNAPC3, TBC1D32, IFI27L1, HAUS4, P2RY12,
ISX, IL9, RANBP3L, MS4A15, FRG2C, MS4A6E, TMPRSS11B, KCNE2, P2RY13, CORIN, NTRK3, MSC, POU2AF3, CCR7, PTH2R, ANKRD45, STAT3, DZANK1, SEC24A, IL13RA1, EXOC8, EIF2D, METAP1, RBBP5, ODAD1,
TMCO6, CDC37L1, LOC100506469, SLC27A5, CBX3P2, WDR7, RBM19, FAM114A2, KLHL9, C1orf54, FGGY, SERPINB9, LINC00184, PAPOLG, ARF1, ANGEL1, ANKRD65, SIRT4, CMA1, CXCL10, ZBED10P, IL5RA, MMP20, PLCL1, HERC3,
ARHGAP19, ABHD1, PLGRKT, ZC3H11A, TMEM132B, HADH, MPI, RFX5, ADGRE1, ELMO1, OR52A1, GPR161, HMGN5, KIAA0586, FAXC, ING1, ACTN3, LOC100505609, TRAFD1, SNAPIN, NOD1, IL2RB, LOC100506606, U2AF1L4, CGGBP1,
NCF2, PIK3R6, KBTBD4, ENPP2, RPS6, EML1, CTH, MCM10, TNFRSF9, ATF3, IER3IP1, RHEBL1, XRN1, KCTD11, ADAT1, NFX1, ZBTB25, LOC100506851, LINC00588, CCL1, BRD10, KCNJ2, CCL17, UBE2Z, CHST4,
LOC100130856, C20orf204, MBD1, NEK9, VCP, TMEM100, DELEC1, MAML2, PCTP, ANGEL2, RCOR3, DCAF8, L2HGDH, INTS12, MAK, RPP25L, UBL7, TP53BP2, DAPK2, CD40, POGZ, ADGRG2, RNASE4, AUH, DDX59,
TNN, KCNJ2-AS1, RRAGC, SOCS1, PPP1R15B, FOXN3, TNFAIP3, RNF111, AKAP6, LOC541472, HIVEP1, BPGM, SOCS3, NUAK2, LINC00526, ERI1, TRAJ41, NAPSA, RP1, ZBTB46, ATP6V0A4, DHRS7, LOC100288152, CEP120, EIF4E3,
CD70, KRTAP5-9, REPS2, CCT8L2, CD74, ISOC1, TJP2, LIN52, PRMT5-AS1, JUNB, IL26, LY9, CYSLTR2, FHIT, GBE1, B4GALT1, VIPAS39, HADHB, BATF3, TOPORS, LCE3D, NEMP1, RRAGA, ANKS1B, FSCN1,
EXOC2, ZC3H10, ZSCAN30, SNX4, AHR, JMJD4, UBQLN2, TRERF1, HECA, AHCYL2, CAAP1, PNLIPRP3, EPB41L2, SYT11, DPF2, NSUN5, PCBD2, TXLNB, LRRTM2, LTA, ITK, CCHCR1, ALPK2, PACRG, PSIP1,
MYBPC2, SPX, DENND1B, SLC35D1, CD160, HIF1AN, TBC1D22B, TIGIT, UBE2R2, LOC731424, FPGT, ZSWIM3, DNAJC18, SYTL3, DENND4C, LMAN1, LOH12CR2, C18orf54, FOXJ2, NUB1, ADAM22, CALHM5, ABHD5, LINGO2, C6orf89,
ADIPOR1, RAP2C, VWA5B1, MBL2, TRAF1, CAMLG, MSH4, APTX, NFKB2, NFIL3, IL1R2, DPP4, JAK3, ITGB1BP1, RAB3GAP2, NSMCE3, NSMCE1, CCND2, DUSP22, C16orf95, ABCD2, PEX19, TIGD2, LINC00460, COL9A1,
SIN3B, ADAMDEC1, HLA-DQB1, PPP1R10, NOP53, STK38L, TVP23A, TRDC, KLHL14, CREB3, TBX19, IRF2, CCDC50, CTXN3, CYLD, IL4, AHSG, GSTCD, THEM4, DYRK4, ANKRD2, ARIH2OS, BORCS6, SCAND3, DNAH7,
MCOLN2, IL1RAPL2, SCAMP2, HAX1, PAPSS1, FAM220A, CTBS, WDR26, MRAP2, MEX3C, GRHL3, NEIL2, MTF1, RNF187, DNAH9, CYP4Z1, TRIM39, LGI1, GLB1, MIR210HG, JAK2, SMAD2, HLA-DRB1, VARS2, CCNY,
GRHPR, FOCAD, GAP43, ENTREP3, UHRF2, NDUFB6, BSN-DT, PIGK, IDO2, TET2, OR3A1, TARBP1, ZBTB32, NEBL, PCGF5, TTLL2, IRF2BP2, FAS, CLIC2, PYGO2, GYS2, IL2RA, ZER1, NCOA3, MTTP,
PRORSD1P, GLE1, MYCBPAP, ST7, TAB3, CXCL9, CXorf38, FAAH2, ERC2, RPP30, SMARCA2, PTH, C9orf72, GNG2, BATF, RNF208, USF2, ENO2, SDE2, FNTA, DCP1B, PMAIP1, PLAAT4, EID2B, ZNF805,
ZNF384, RYR3, GPR18, IDH1-AS1, AFP, SIGLEC10, TRIM69, NR5A2, B2M, MARCHF8, NTRK2, DHX38, MRPS9, FOXE3, TRIM46, CLRN1-AS1, OTP, MED8, APBB3, C3orf18, PHF21A, ASB8, COQ8A, CD86, SPATA6L,
REEP5, ZDHHC4, SLC19A2, EPHB1, PIGN, LOC100505710, DMAC1, ALDH6A1, TNKS2, DAB2IP, ATP1A4, RECQL, TIMP4, ZXDB, UPK1A, TMEM135, NSL1, B3GLCT, IL10RA, CXCR4, L3MBTL4, CSTA, HHLA2, ZNF546, PIWIL2,
LINC00545, EPSTI1, NUP133, ARPC5, DRC2, CDH26, KLRD1, VPS4B, METTL25B, ZNF34, LOC100132356, NMB, LTA4H, CBLB, PSMC4, LINC01588, AXDND1, PHLPP1, MIA3, LOC100507501, ADORA3, LINC00158, DEDD, GNPDA2, ZNF382,
COPA, PCCB, PTGR3, CHTOP, PPP2R2B, RNF19A, ATG2B, DGAT2, CD8A, VMA22, CCDC28A, KLHL10, PIK3C3, NRBP1, PTCD2, ITGAX, SAMD10, MIR155HG, RAB8B, SUSD6, PAX9, APOL2, LRRC4C, KIFAP3, WHRN,
POLI, RAB33A, PRDX3, NAIF1, EDN2, SP140, GBP2, ITPR1, SLC24A1, RPS6KC1, PSMD7, SPARCL1, SIRT3, UBE2L6, RAP1A, VSIG10L, PER1, ZSCAN26, PLIN1, SLC26A4, GPR34, LCE1B, NBAS, SART3, CCDC163,
PI4KB, PLEKHM3, HOXB13, FURIN, DCTN3, ELOVL4, BCKDHB, ZNF18, TRBV7-3, CARD19, ARHGAP6, TEX47, PILRA, ZFHX2, STOML2, PALM2AKAP2, SEC24C, AKAP8L, SRD5A3, PSMD4, PCSK1N, CIDEA, WWC3, MIR29C, SLC13A4,
CD2, DENND4B, EOGT, OSTC, EPS15, MAX, EBI3, AREL1, DOK1, ZNF575, HCG11, UBE2Q1, PLA2G4A, B4GALT6, HTRA2, ARF6, NAP1L2, NUDT9P1, RABIF, C3orf38, NAPSB, KLHL28, IFI27L2, MORN5, HOOK3,
AP1M1, JPH4, SUGT1P1, MYOM2, ARMCX4, AKIRIN2, RALGAPA1, PTGER4, BANK1, FLVCR2, SEC11C, UBE2B, ANXA7, GOSR2, BBS4, ZNF608, UBAC1, SLC22A1, BLVRB, SERPINB6, DNAJC5G, LINC00112, ZDHHC21, RCAN2, SMAD4,
ARFGEF1, ABI1, FBRS, SLC15A4, IKZF3, ALKBH5, SLAMF1, KSR2, CAMK1G, ZMYND12, SPAG7, PDGFRA, FTO, SPATA4, FBXW4, TYMP, MKS1, COX10, LRRFIP1, PAPLN, FLAD1, MAGOHB, RFPL1, TTC29, ZSCAN22,
A1BG, RNF181, CAMSAP2, VPS16, LSP1, CCDC78, LRRC43, AARS1, PPM1A, LAMTOR2, MEAF6, NFKB1, BORCS5, EPOR, GBF1, HAUS5, ANO8, GCSAM, PDP2, FBXL20, SPAG4, NYAP2, INTS7, CHST7, SEMA4D,
POFUT3, BICRA, BEX5, RMI2, YY1AP1, DEPP1, KRTAP11-1, C17orf58, ZFYVE26, GDF9, TMOD1, CCDC125, WFDC8, TTLL13, LOC283070, PSORS1C1, DERL1, BPHL, SH2D1A, ALOX5AP, CISH, CCDC178, UBASH3A, AZI2, RGS13,
RFX3, KASH5, RGS1, SUPT3H, PAK1, LRRC27, ERCC4, TBC1D17, SPHK2, CASQ1, CTC1, WDR25, SCAMP3, RTP4, ARRB2, LOC730098, CNNM2, ISG20, ZNF446, IGSF22, CXXC1P1, TTPAL, FAM151A, ERG28, AIP

Low expression (294):
ARL8B LTN1 ELF2 AP3M2 ADAM2 EI24 CD58 RGL2 EDEM1 SEPTIN9 SPR ZNF669 GLRX2 EIF2AK2 RBM41 HMBS EXTL1 BIRC2 VAMP3 RIC8B NFE2L2 PTPRS IGLV6-57 LUZP1 CEBPZ
NUDT15 CFAP298 FEZ2 PACSIN2 RING1 MARCKSL1 ELMOD2 RAVER2 ENOPH1 ABHD11 TTC27 YTHDF2 LINGO1 SUMO3 FBXO11 TRAJ28 HACD3 ATXN10 ST3GAL4 MSH2 ZMIZ1 MTERF1 ZNF875 RHOQ GIN1
FCN2 STRN BID DYNC2I2 MRPL1 ZNF789 EIF4G3 SUN3 DVL1 SDAD1 SOCS5 SLC39A10 SYNC OAT TBC1D14 KNOP1 EIF3I ACACA UCHL5 RNF149 ZBED11 MRFAP1 THADA TTC38 MID1IP1
GPR135 HEBP1 SETD4 HSBP1 PRKAG2 HMCES CUL5 SYNJ2BP MBD5 PIGG LINC00323 UCHL3 MBOAT2 METTL1 ZNF765 ITSN1 TGIF1 PKN2 SFXN3 KIAA0930 CCNJL MFSD12 BHLHE40 RRP1 EEF1AKMT1
LYAR RHEB CXXC5 NAA15 TARDBP ADA MAN2B2 ACTN4 UBE4A GRPEL1 TWSG1 ZNF30 MBOAT1 ARFIP1 PCGF3 ATP6V1C1 ASAP1-IT1 CCNE2 ALCAM HAUS3 BCLAF1 LOC100507311 CDC42EP4 CSNK2B PHF14
PARP12 CUX1 PRDX2 CCR10 TUBA1C ZNF83 CSE1L SRBD1 PTTG1IP ZNF511 EIF4G1 DNMT3B SON TUBG1 RAB40B CST3 UQCC2 CAMTA1 USP16 CCDC47 TMEM184C TFRC RNASEH2B ZNF304 LAMA4
ZNF419 CHPT1 ZNF468 LZIC POGLUT2 ACOT7 MAB21L3 KLKB1 MCAT MIIP ALKBH3 MCFD2 ALG5 VAV2 COTL1 SOX4 ELOA RHBDF2 STRA13 CKAP4 LCLAT1 CRY1 ZNF268 TPRKB SNTA1
HNRNPR MDN1 AURKAIP1 CENPS ZMYM1 ODF2L MGC45800 ADARB2 DET1 PSMG1 ZMYM4 PHACTR4 CHCHD3 LARP7 RIPPLY2 RRP7A COQ2 PWP2 PDE8A CABLES1 ZDHHC20 PIMREG APEH DDX60L SCML2
TBC1D1 H2AX IFI35 EID3 LRRC55 EN1 LRRC45 VPS52 DPEP2 C2CD2 CBX3 CEP43 WDFY3-AS2 CNOT2 CKAP2 ZNF362 RNF6 CSTF3 POLR1A GNB1 SMAD7 ZFP69 EPB41L5 TNFRSF1A MBL1P
ID3 LGALS8 TRMT10C CLSTN1 PPM1B CPTP KRCC1 PTS MACROD1 PIR BCL9L LOC100130452 LOC100507630 PUSL1 SGCA NUDC TMEM35B CT62 ZNF527 IFTAP RP9P ICAM3 GALNT11 PLEKHA1 PAQR3
ZNF93 VPS37B ZFP36L2 RNF130 PHC2 ATAD3A TAF7 ZNF10 ULBP3 SKA2 QDPR FAM24B ZNF354C UBE2F NACC2 LRRC57 C6orf47 VANGL1 MICOS10 SNX32 ZPR1 PAXBP1 MIMS2 NPHP4 ARMCX5-GPRASP2
ZNF140 CASP4 PIGF ZNF112 RAPGEF2 GATAD2A IRAK1 TALDO1 CROCCP2 URB1-DT BIVM LOC440434 DAXX PARD3 ATP11C ZNF234 RNF4 KDM5B ACVR1B
